Disease: Optic nerve dysplasia
Species: Homo sapiens
Database: DisGeNET, all sources
UMLS: C2676026
Class: Finding

Score 0.1 to 0.3 (7):
- BRAF (B-Raf proto-oncogene, serine/threonine kinase)
- MITF (melanocyte inducing transcription factor)
- PAX2 (paired box 2)
- PEX2 (peroxisomal biogenesis factor 2)
- PEX5 (peroxisomal biogenesis factor 5)
- TYR (tyrosinase)
- B4GAT1 (beta-1,4-glucuronyltransferase 1)
